Gene set: BARHL2
Species: Homo sapiens
Database: Harmonizome dataset JASPAR Predicted Human Transcription Factor Targets 2025
Description: BarH-like homeobox 2.  (NCBI Entrez Gene Database, 343472)
Link: https://ncbi.nlm.nih.gov/gene/343472
Set type: transcription factor
Association: target gene-transcription factor associations predicted using known transcription factor binding site motifs
Measurement: association by computational motif search

Genes (1408):
H4C15, SLC39A13-AS1, NEBL, H3C7, OR4F17, PRR20E, H2BC4, ISY1-RAB43, AMTN, OR6C76, IL2, COPS3, MYRFL, STX19, CHD9, TAAR1, LCE4A, PCDHGB3, TRMU, TRIM68, NUDT13, ARL17B, HMGCL, PPIG, ZNF546,
TRIM26, CREB5, CRY2, TRHDE, SMIM23, KDM5D, PCDHB16, CPAMD8, NFKBIZ, RGS18, GBA3, CHRFAM7A, POSTN, WDTC1, GUCA1C, GASK1B, OPN1MW3, PMEL, ARHGEF7, TFEC, PMF1-BGLAP, RUBCN, KRTAP6-2, NUP107, TDRD7,
TLR1, OR4A16, VAPB, IPO5, REXO2, CNOT10, SYTL3, KLHL8, ITGBL1, ARHGEF9, CAP1, SAXO6, PRL, OR1Q1, EID1, PPP2R2B, NEGR1, PRP4K, SLC22A9, MYL1, MYO6, GPR87, SPRR2E, IL26, PZP,
TRPC7, CTAGE8, FAM222A, OR4B1, LRRC31, SLC19A1, CYP7A1, GNAT3, BAAT, LMO3, LIPJ, LYRM7, ZNF705D, MYH4, GUCY1A1, OR9H1, CASP9, CUL4A, H2AC11, OR51I2, ADAT2, ZNF664, SUMO4, IQCF3, KRT12,
HACE1, RAD54B, SESN3, IDO2, ARL14EPL, WDCP, PHACTR1, DCN, SERPINI2, ODAM, BLID, KRTAP6-3, GPATCH11, PADI1, MMP13, EYA1, SPAG6, DSCAM, LACC1, MCM10, PCDHA4, LECT2, XAGE1A, PEX39, EPCIP,
TDG, SLC35A5, UQCC6, SOS1, MUC7, EXOC1, LRRTM3, SLC38A1, ANKRD61, NSG1, ASCL3, CDC73, AOX1, OR1L8, CRISP3, ELMO2, RPAP3, OR4F15, MS4A6E, PCDHA1, GZMK, ESR2, BMP10, GRIN2D, KDELR1,
SCUBE2, IL2RA, SDHAF4, BMPR1A, APIP, PDHX, MED6, NSRP1, ZNF138, RAP1B, ITIH5, ZNF445, PPFIBP1, MDFIC, MLLT10, ARID2, CBLL2, PWP1, FAM177B, OMD, CGGBP1, MMP8, OR51Q1, SMCO1, DDX53,
NT5C1B-RDH14, OR8I2, MAGEB10, TAS2R7, FLG, ZNF430, OR10AG1, CSTF3, KLHL15, COPS2, WDR49, SHISA3, LMLN, BHLHE22, UHMK1, LCE1E, OR2A4, CCDC14, NXPE3, CCDC91, CFAP43, RBM41, OR52K2, SPRY1, H2BC5,
DRC9, M1AP, NAA30, SCGB1C2, SCRN3, DNAJC24, WDR5B, DNTTIP2, DCDC1, BPGM, WDPCP, UFD1, CIRSR, SIRPG, RPS26, CP, RTL1, PDGFD, ZPBP, TRIM51, RGS4, HIGD2B, PCDHA12, CPA4, AGGF1,
POU1F1, KRTAP20-4, ERICH2, GULP1, DOC2A, PIAS1, TGM5, PMS2, CD226, AREG, FEM1C, CRYGS, GLRA3, CTTNBP2, TNFAIP3, PRKAB1, MBD3L5, OR4K2, SMARCAL1, DNM3, PCDHB10, IRF1, SNX24, ACMSD, LCA5,
BBS4, PDE1A, MNAT1, OR2L5, KRTAP6-1, HIVEP2, ASIC5, ASB4, TFF3, TRPC1, CAPN7, SLF1, PLPPR2, GARIN6, PCNA, CDCA7, XRRA1, BNIP3L, OR51I1, ZNF562, PRDM8, BMP6, ATMIN, SPCS2, DNAJC16,
SAP30BP, DTD2, UFM1, SNRNP48, ADAM21, BRPF3, FAM229B, PKN2, ZNF518A, HECTD2, CDC45, SYNJ2BP, MITF, FIGNL1, CDH9, IL12RB2, SYNJ2BP-COX16, ARF4, MS4A13, RECQL5, RBPMS, FAM47E-STBD1, H2BC9, FKBP1B, FCRLB,
A1CF, RNASE3, RNF133, PCDHB3, PCDHA9, CT47C1, PRKAR2B, HLA-DQB2, EVI2B, ADGRL2, INSL5, INSL4, PDCD1LG2, IGSF6, IGSF1, SVOP, ZNF547, HEATR5B, CTAGE15, OLR1, GLYATL3, MYF6, TFAP2D, POLDIP3, MORC1,
BMX, OR8H2, CMTM8, ACKR4, CSPP1, TMEM156, PPP1R3A, TAS2R43, ASCL4, ANKRD30B, PDE8B, FILIP1, CEP44, KRTAP4-1, PITRM1, RNASE7, CNTN2, NPL, NPS, SLC39A10, TAS2R13, FAM216A, SEC24D, MAGED1, ZBTB33,
HEPACAM2, ZNF614, SENP8, BIRC3, TNFAIP6, BRS3, ARHGEF10, COA6, PGAP1, GYPE, GRIA1, FNDC7, OR2J2, ATG13, OR2B3, PPARGC1A, OR11H1, NOTO, ZACN, CD2, SPANXB1, COX4I1, UQCRC2, AKAP7, LIPM,
PTPRU, NUBPL, PTP4A1, ITFG1, OR1N2, C1QTNF9, NPIPB11, LAMA2, OR11H12, CYLC1, PRR23D2, OR2T6, TMLHE, EPRS1, H2AP, DEFB131B, CENPVL1, LINC02893, ERGIC2, FAM111A, GCNT2, DMRT2, TCTA, HESX1, SPATA31A1,
APPL1, OR5V1, SPATA31A7, HEXIM2, KCNJ8, SEC23B, SPATA31A5, SPATA31A6, EXO5, RBMS3, ALX1, GMNN, TOMM70, SPATA18, ERCC4, TAF7L, UGT2B10, RPA4, OTX2, TCEAL6, FST, HMSD, LYRM1, OR8D1, MRPL30,
UBTFL1, CNTN1, OR8G5, CNIH4, NUP42, SORBS2, SERPINB8, OR4L1, MYLK4, CTSK, HNMT, SCN9A, SERPINA9, HCLS1, KLHL41, RARB, CYSLTR2, DYNC2LI1, MAPKBP1, MAT2B, KLHL4, CTNNA3, ZNF134, PCED1B, PCDHGB7,
CPE, SYTL5, GTF2H2C, TAS2R40, GALNT3, ZFP30, TOPORS, OR4E1, EXOC4, SP8, HYPK, AFF1, GMNC, YY2, SLCO1B1, MBTPS2, EPC1, CRISP1, MDH1, OCEL1, TIPARP, OR5AL1, PMPCB, E2F4, PCDHA6,
CDC6, RB1CC1, BAZ2B, SEMA3A, PABPC1, PTN, OSTC, PKHD1, IMPG2, ZNF609, GRID2, TBC1D32, ARID1B, KAT14, SKIC3, CFAP91, ZNF350, RPS20, PMP2, MSTN, PRPS1L1, TOX4, PRAMEF13, UBA3, MS4A1,
RAP1A, PAGE2B, TPO, ZNF268, KIF20A, SNRPN, CRLF2, NARS2, BCL11B, FADD, PRMT9, MGA, ZNF510, MRPL13, WDR74, GNAI3, HAPLN1, ZNF257, ANKDD1A, CFAP126, RGS5, CHCHD5, PCDHA10, BUB1, PCDHGA5,
MRPS11, RPS6KB2, OXSM, DUSP28, MRPL46, ITLN1, FSTL5, ZPLD1, ATXN7L3B, PRPF18, CENPN, OR4P4, KRT77, CHL1, FBXW8, KAT7, GUCY2F, LRPPRC, NOD2, EHBP1, CD163, RNF10, ZNF92, BCAP29, PCDHB12,
COG8, CCDC169-SOHLH2, DLC1, AP5M1, SELL, ARMC2, RTTN, PNLIPRP3, GATAD1, VSNL1, DCTN5, DMRTA1, EFCAB6, SFI1, FOXP3, GTF2A2, WDR24, PMCH, LRRC61, KATNAL2, PALB2, RFXAP, E2F6, TRIM67, UBE2E2,
SLC1A4, SCAND3, KRTAP2-2, REG1A, TMEM247, GTF2H1, SLC38A6, NCOA4, TAGAP, HLA-DOB, PLEKHF2, NFKB1, SOD3, PARD3, FAM20B, SERINC3, SCML4, COL21A1, SERPINB13, DHDDS, UBAP1L, HTR2B, TAF5, DEFB112, JPH3,
EVC, MED12L, SCLT1, ZNF397, SNX12, IFI27, KRTAP13-4, KRTAP13-1, CLCF1, KANSL1, CFAP54, SUMF2, GYS2, CHD1L, HBB, KYNU, GPHB5, PNRC1, OR1L3, OR51D1, GABRA2, SLC16A7, ZNF107, OR4K3, DMAP1,
TXNDC9, LYPD6B, IDH1, TRO, NPAP1, TSLIG1, KLRC3, SMARCAD1, KDM3B, FABP9, AKAP6, HINT1, ATP13A5, OR2T3, RPS19, PCDHB11, TLR6, TRMT5, C1QTNF2, SPARCL1, BCKDHB, TINAG, LSM12, MFSD1, VWA5A,
SYNPR, FPGT-TNNI3K, OR2T5, NECTIN4, RARS1, MINDY4B, SSU72L5, SPMIP7, SNAP91, SMPD1, EEPD1, MRPL16, GLOD4, NAA25, FZD9, EIF3K, MAP4K1, MNS1, SPINK7, ZSCAN5B, LACTB2, SFT2D1, MRM3, YAE1, PRR20G,
ITGA7, FAM151B, GPRC6A, OR2C3, CD28, BLOC1S1, FERMT2, DYNLT1, CASD1, ZNF33A, ZCCHC18, PCDHGA2, PCDHGA3, STAMBP, HSD17B6, GAR1, KLF9, PRAMEF12, DKC1, DDX60, RSPRY1, MRLN, GAB3, EREG, OR6C75,
WNT2B, MGST1, ARL15, ABHD6, CCNJ, PLGLB1, SLC7A8, ZNF212, ZNF532, MLC1, PIK3R4, TUBAL3, NDUFAF4, ATP6V0D2, LRIG3, CDC26, RPL35A, LPA, SLC25A28, ASTE1, OR51A4, MAP3K4, ZNF30, TENM3, SPACA5,
UBE2NL, NUDT15, OR52B2, PARP11, COX16, ZBED8L, TNFAIP2, PEX13, RIMBP2, GLYAT, SOX17, PON3, MBNL1, TUBE1, DNAJC8, ACOT2, RPS14, IRF8, LRP12, CDC37L1, MRS2, DERA, CREB3L4, LEPROTL1, THOC1,
SLC41A3, MBIP, PAPOLA, OR6C68, TMEM106B, RIC3, H4C7, TYW2, SDR42E1, ANKRD55, P2RY14, TP53I13, EXOSC2, MC2R, RASSF3, OR52J3, F9, OOEP, TTC39C, CYP2E1, GLS2, PRRG2, TLR8, NUP205, OR14L1,
NICN1, SLC18A1, SLC17A4, PPT1, MCCC1, OR8J1, PRAMEF7, LGALS14, OR13G1, PSMD11, OR7A5, BCL2L14, SLC38A3, IBSP, OR14J1, CYP4X1, NT5DC4, RBM28, SULT1E1, SLC17A8, SPANXA2, CRISPLD1, EPGN, MRPL10, ANKS4B,
IL19, VWA2, KCNN4, ANKFN1, PCDHGA6, RPS21, SUCNR1, ZNF735, APELA, SSR3, CPA2, BUD13, TMEM207, DNAJC10, LAYN, CASP12, TNN, RBAK-RBAKDN, PREX2, HBE1, NSUN6, CCL23, HVCN1, LRRC46, RABGAP1,
INSC, SLC25A53, COL28A1, MRPL40, NEK7, WFIKKN2, MRPS27, OR5L2, ALG9, ACTR10, ARL14, PDGFRL, AGR2, TIGAR, CYP4Z1, GPR141, DDX10, GALNT15, PPL, KIAA0825, RFC3, SYNRG, HTN3, MMP17, GPRC5D,
PLA2G1B, DNAH5, GCSAML, MEIOB, PRC1, LPL, SPINT4, PPIP5K2, OR5A2, OR5A1, DYRK3, TSHR, ANK2, ZNF765, DNAH11, MRRF, SPACA3, IFT122, OVCH2, PRAMEF1, PRAMEF2, PIKFYVE, TRPC5OS, ATOH1, TCAIM,
HLA-DRB3, ACTR6, PFDN4, TNS4, PNKD, RPL34, SLC2A12, CA3, CXCL8, NAA16, TNIP3, GYPB, TAS2R8, ZNF716, SLC16A4, SLC15A5, DSG3, NME5, CCDC60, DIS3L, SMAP1, OR8A1, KLRK1, IGFL2, MADD,
ZNF205, MS4A4E, NAB1, PGBD1, ENAM, GRHL2, OR6C70, RBM18, CFAP74, IFNA8, ZNF583, FSIP1, FAM153A, IMMP1L, TAS2R39, MICAL2, OR2A2, OR4N4, IFIT3, ARL5B, OR7C1, OR6C3, NUBP2, UGT2A2, FCGR2B,
OR51B5, MRPL1, MYH13, ZNF24, PLCB1, ARHGEF33, A2M, KLRF1, MYOF, CCR5, IDS, SASH1, PALLD, PCDHGC3, TRMT11, INSIG2, OR2F2, IMPG1, OR51M1, TMEM192, USP44, TRIM38, TMPRSS7, COL3A1, SHQ1,
MYH2, DIP2B, HBG2, TGIF1, UTP25, PATJ, MINDY4, BUB1B-PAK6, H2AL3, CLXN, INKA2, CABCOCO1, SPATA46, FBXW10B, DEFB131A, H2AC7, SERTM2, CLTRN, GPR15LG, TMT1A, IRF2-DT, OR4N4C, ZNF112, PRNP, KCNJ15,
TTF2, TBC1D31, PPP1R2B, TMEM256, CALR, GFM2, NSA2, TMSB4X, SLAIN2, SDE2, MRPS18B, TOMM40, CKLF, KIR3DL3, ALDH1L1, TK2, GEMIN2, ANXA1, MMP12, SH3YL1, OSBPL10, CDKAL1, ST8SIA4, BTBD10, RNASE1,
SGCZ, DGKB, INTS8, KISS1R, HSP90B1, COQ7, PARP12, ECHDC1, LYZL6, KIAA0408, CRLS1, NUDT5, CABLES1, TRIQK, NOD1, SRP19, OSGIN2, CDC123, CCPG1, ALOX15, ZBTB9, PIGA, SMPDL3B, MTHFD1, SIN3B,
CKLF-CMTM1, TACR1, SYCE1L, SMC3, SUCLG2, HDHD5, ATP5F1E, PIERCE2, STPG4, ZNF723, MRPS31, TMEM106A, SCHIP1, SERPINB4, RFC2, PTHLH, OS9, NOX1, NAALADL2, RABGGTB, KRTAP19-7, ANKLE1, LMNB1, HSF2, SLC27A3,
ARGFX, AGBL3, JMY, ANGPTL3, TXNDC11, BMP2, TMEM128, RPL30, MITD1, DMGDH, LNP1, FFAR3, IRF2, MSX2, TMCO2, MSMO1, GNPDA1, GPHN, COMMD3, SPART, SHISAL2B, ITGA4, CADPS2, GOLGA8B, KDM1A,
COL14A1, RAB33B, SLC17A6, XRCC5, PCDHAC1, OR8J3, GPR149, SPDL1, PHYH, KRTAP3-2, KRTAP10-7, SPANXN1, PFN2, MRPS9, CKMT1A, CKMT1B, LHX8, STARD3NL, CTSO, UBA5, GPR65, PNLIP, MARS2, LRRC9, RRM1,
RNASEH2B, COPS5, FAM135A, DDX25, ZCCHC12, PTGR2, AUH, HOPX, LTA4H, CCL18, FIBIN, SMR3B, SNX31, MRPS14, CLEC4M, TCP11X1, CD53, PTRH2, OR5D14, OAZ3, KLF5, KLF8, SMIM20, MTRF1, LYG1,
GPR15, PMM2, CLIC5, PODXL2, ENDOG, PCDHGB4, NEK2, WDHD1, LALBA, OR3A1, GNG2, ACVR2A, RORA, FRS2, HSPB3, OR1B1, TMEM154, DHRS7C, RABL3, PACRGL, AGR3, BAG3, ABHD5, FAM47B, FZD6,
CYP2B6, MECR, SLC27A2, IFI16, SUN5, NUTM2G, EPX, SLITRK1, PIK3C2G, ETS1, CHRM3, USP30, CLCA1, WFDC10A, TRPM8, RNF148, GSTO1, OR10G2, HOMEZ, RIOK1, FOXG1, HOXD11, MAP4K4, PRDX5, KRTAP13-2,
ZNF484, GRM3, MAGOHB, NABP1, AMELX, XYLB, ARSK, BOLA1, UGGT1, CYBRD1, FBN2, TRIM49D2, MYO1B, LGALS3, MPZ, BHMT2, PEX26, KIF27, KLKB1, PLSCR4, CYP1B1, PTGFR, HAUS5, HINFP, MTERF3,
GPR22, ASB14, XCL1, FKTN, CACNA1D, OR2J3, DCUN1D1, LRRC53, AP1M1, CACNG5, OR4K5, TMEM191B, EHHADH, NME9, TCHH, SERPINE3, PDLIM4, SNX9, HAVCR2, ADO, MOCS3, LRRTM2, SCN2A, OR5B12, FBXL7,
KIAA1586, PPP3R2, FAM167A, EQTN, CLEC12A, RELL1, HECA, TARP, NDRG1, FSIP2, RNF150, ZNF90, OR2A25, ZNF175, OR2A7, FEZ2, RBM34, IL1RAPL2, CHORDC1, PCDHA3, PTGFRN, WSCD1, MAGEB1, ITK, DMTF1,
BBS2, JAGN1, OR2J1, TBL1X, HOXC9, ING4, S1PR1, ICE1, RERG, IAPP, GHRHR, SLC9A4, SCN7A, CNOT2, SPDYA, GSN, AASDHPPT, TMED7-TICAM2, ADPRH, SOCS4, OPN3, STPG2, NPIPB7, FOXD4L3, GPSM2,
SLC22A1, SPC25, METAP1, MRPS35, HTR3E, TYW5, TTR, PROC, SEPHS2, PROX2, ABCC10, CYP2C8, NOC3L, OR2T7, CSN1S1, VN1R2, LCE3C, NFASC, C3AR1, GBP2, SEPTIN14, JPT2, JPT1, MAIP1, ACP3,
H2AC21, ATP23, SEPTIN8, CPHXL2, OR4M2B, SANBR, TEX46, TEX13D, RAMACL, ZNF875, NPIPB12, DEFB109B, OR2B8, OR5D3, BFAR, PARN, ARMCX3, BCAS4, PPP1R3C, NRG1, FOLH1, ZNF766, MPL, GABRA1, MCM5,
G3BP2, CRBN, SRFBP1, XRN1, CEBPZOS, STATH, CRTAP, OIP5, ZNF304, SLC35F5, RPS4Y2, ITGB5, FGA, TAAR8, MRPL15, RAB40AL, DIAPH3, SHOC2, PAGE2, B9D1, NPFFR2, MRPS18A, PRAMEF14, FAM8A1, SECISBP2L,
NIM1K, BRD8, ATAT1, OR5T3, GP1BA, ARL14EP, ADGRF4, OR5AP2, OR56B4, CHAF1B, FCAR, AGPAT1, KLRC4-KLRK1, ZNF396, LPO, SNX11, CLEC2A, DPY30, ADAMTS12, ALDH1A1, EYA3, NDUFB6, STEAP2, TTC8, TMEM140,
KIF24, RAB2B, NXT2, CCDC149, ATP8A2, RAB14, ZNF662, HOMER2, MS4A4A, AKAP10, KRTAP10-11, CLNS1A, VPS41, ELAVL2, CALCB, CUL1, TMEM230, ZNF578, SSBP3, AMY2A, SOCS2, FOXD4L5, ZNF681, VPS33A, MAPK7,
LMNTD1, OR9G4, SUOX, GBP6, DOP1A, BICRAL, TCEAL9, SMIM30
